OTX1 (Homo sapiens): relations recorded in curated interaction databases

OTX1 interacts with ADAM12 (IntAct/BioGRID) [PMID 32296183]; ADAMTSL4 (IntAct/BioGRID) [PMID 21516116, 32296183]; ALPP (IntAct/BioGRID) [PMID 32296183]; ANKRD10 (IntAct/BioGRID) [PMID 32296183]; ARHGEF17 (IntAct/BioGRID) [PMID 32296183]; ARID5A (IntAct/BioGRID) [PMID 32296183]; ATG9B (IntAct/BioGRID) [PMID 32296183]; C10orf55 (IntAct/BioGRID) [PMID 32296183]; CCN4 (IntAct/BioGRID) [PMID 32296183]; CERCAM (IntAct/BioGRID) [PMID 32296183]; CFAP68 (IntAct/BioGRID) [PMID 32296183]; CH25H (IntAct/BioGRID) [PMID 32296183]; CHIC2 (IntAct/BioGRID/HPRD) [PMID 16189514, 32296183]; CHRD (IntAct/BioGRID) [PMID 25416956]; CHRDL2 (IntAct/BioGRID) [PMID 32296183]; CIC (BioGRID) [PMID 29844126]; COL8A1 (IntAct/BioGRID) [PMID 32296183]; COMP (IntAct/BioGRID) [PMID 25416956, 31515488, 32296183]; CPT2 (IntAct) [PMID 32296183]; CTAG2 (IntAct/BioGRID) [PMID 32296183]; CYSRT1 (IntAct/BioGRID) [PMID 32296183]; DNMT3A (IntAct) [PMID 32296183]; DPY30 (IntAct/BioGRID) [PMID 21516116]; EFEMP1 (IntAct) [PMID 32296183]; EFEMP2 (IntAct/BioGRID) [PMID 32296183].
OTX1 interacts with ETFDH (IntAct/BioGRID) [PMID 32296183]; EWSR1 (BioGRID) [PMID 24999758]; FAM168B (IntAct/BioGRID) [PMID 32296183]; FAM72B (IntAct/BioGRID) [PMID 32296183]; FBLN2 (IntAct/BioGRID) [PMID 32296183]; FBLN5 (IntAct/BioGRID) [PMID 25910212]; FHL5 (IntAct/BioGRID) [PMID 32296183]; GEMIN8P4 (BioGRID) [PMID 25416956]; GPRASP3 (IntAct/BioGRID) [PMID 32296183]; GPRIN2 (BioGRID) [PMID 32296183]; GRN (IntAct/BioGRID) [PMID 25416956, 25910212, 31515488, 32296183]; H4C1 (BioGRID) [PMID 30804502]; H4C11 (BioGRID) [PMID 30804502]; H4C12 (BioGRID) [PMID 30804502]; H4C13 (BioGRID) [PMID 30804502]; H4C14 (BioGRID) [PMID 30804502]; H4C15 (BioGRID) [PMID 30804502]; H4C16 (BioGRID) [PMID 30804502]; H4C2 (BioGRID) [PMID 30804502]; H4C3 (BioGRID) [PMID 30804502]; H4C4 (BioGRID) [PMID 30804502]; H4C5 (BioGRID) [PMID 30804502]; H4C6 (BioGRID) [PMID 30804502]; H4C8 (BioGRID) [PMID 30804502]; H4C9 (BioGRID) [PMID 30804502].
OTX1 interacts with HIVEP1 (BioGRID) [PMID 32296183]; INTS11 (IntAct/BioGRID) [PMID 32296183]; JPH3 (IntAct) [PMID 32814053]; KCNK16 (IntAct/BioGRID) [PMID 25416956]; KLHL26 (IntAct/BioGRID) [PMID 32296183]; KPRP (IntAct/BioGRID) [PMID 32296183]; KRT31 (IntAct/BioGRID) [PMID 32296183]; KRT35 (IntAct/BioGRID) [PMID 32296183]; KRT37 (IntAct/BioGRID) [PMID 32296183]; KRT81 (IntAct/BioGRID) [PMID 21516116, 25416956, 32296183]; KRT83 (IntAct) [PMID 32296183]; KRT85 (IntAct/BioGRID) [PMID 32296183]; KRTAP1-1 (IntAct/BioGRID) [PMID 32296183]; KRTAP1-3 (IntAct/BioGRID) [PMID 27107012, 32296183]; KRTAP1-5 (IntAct/BioGRID) [PMID 27107012, 32296183]; KRTAP10-1 (BioGRID) [PMID 25416956, 32296183]; KRTAP10-11 (IntAct/BioGRID) [PMID 25416956, 32296183]; KRTAP10-3 (BioGRID) [PMID 25416956]; KRTAP10-5 (IntAct/BioGRID) [PMID 25416956, 32296183]; KRTAP10-7 (IntAct/BioGRID) [PMID 32296183]; KRTAP10-8 (IntAct/BioGRID) [PMID 25416956, 32296183]; KRTAP10-9 (IntAct/BioGRID) [PMID 25416956, 32296183]; KRTAP11-1 (IntAct/BioGRID) [PMID 32296183]; KRTAP12-1 (IntAct/BioGRID) [PMID 32296183]; KRTAP12-2 (IntAct/BioGRID) [PMID 25416956, 32296183].
OTX1 interacts with KRTAP12-3 (IntAct/BioGRID) [PMID 32296183]; KRTAP12-4 (IntAct/BioGRID) [PMID 25416956, 32296183]; KRTAP13-1 (BioGRID) [PMID 32296183]; KRTAP13-2 (IntAct/BioGRID) [PMID 32296183]; KRTAP13-3 (IntAct/BioGRID) [PMID 32296183]; KRTAP15-1 (IntAct) [PMID 32296183]; KRTAP17-1 (IntAct/BioGRID) [PMID 32296183]; KRTAP19-2 (IntAct/BioGRID) [PMID 32296183]; KRTAP19-7 (IntAct/BioGRID) [PMID 32296183]; KRTAP2-3 (BioGRID) [PMID 32296183]; KRTAP2-4 (IntAct/BioGRID) [PMID 32296183]; KRTAP22-1 (BioGRID) [PMID 32296183]; KRTAP26-1 (IntAct/BioGRID) [PMID 25416956]; KRTAP3-1 (IntAct/BioGRID) [PMID 32296183]; KRTAP3-2 (IntAct/BioGRID) [PMID 25416956, 31515488, 32296183]; KRTAP3-3 (IntAct/BioGRID) [PMID 25416956, 32296183]; KRTAP4-1 (IntAct/BioGRID) [PMID 32296183]; KRTAP4-11 (IntAct/BioGRID) [PMID 25416956, 32296183]; KRTAP4-12 (IntAct/BioGRID/HPRD) [PMID 16189514, 25416956, 32296183]; KRTAP4-2 (IntAct/BioGRID) [PMID 25416956]; KRTAP4-4 (IntAct/BioGRID) [PMID 32296183]; KRTAP4-5 (IntAct/BioGRID) [PMID 32296183]; KRTAP4-7 (IntAct/BioGRID) [PMID 25416956]; KRTAP5-11 (IntAct/BioGRID) [PMID 32296183]; KRTAP5-3 (IntAct/BioGRID) [PMID 32296183].
OTX1 interacts with KRTAP5-4 (IntAct) [PMID 32296183]; KRTAP5-6 (IntAct/BioGRID) [PMID 25416956, 32296183]; KRTAP5-9 (IntAct/BioGRID) [PMID 25416956, 32296183]; KRTAP6-1 (IntAct/BioGRID) [PMID 32296183]; KRTAP6-2 (IntAct/BioGRID) [PMID 32296183]; KRTAP6-3 (BioGRID) [PMID 32296183]; KRTAP7-1 (IntAct/BioGRID) [PMID 32296183]; KRTAP9-2 (IntAct/BioGRID) [PMID 25416956, 32296183]; KRTAP9-3 (IntAct/BioGRID) [PMID 32296183]; KRTAP9-4 (IntAct/BioGRID) [PMID 25416956]; KRTAP9-8 (IntAct/BioGRID) [PMID 32296183]; LASP1 (IntAct/BioGRID) [PMID 32296183]; LCE1B (IntAct/BioGRID) [PMID 25416956, 29892012, 31515488]; LCE1C (IntAct/BioGRID) [PMID 32296183]; LCE1F (IntAct/BioGRID) [PMID 32296183]; LCE2A (IntAct/BioGRID) [PMID 25416956]; LCE2B (IntAct/BioGRID) [PMID 32296183]; LCE2C (IntAct/BioGRID) [PMID 32296183]; LCE2D (IntAct/BioGRID) [PMID 25416956, 32296183]; LCE4A (IntAct/BioGRID) [PMID 25416956]; LGALS13 (IntAct/BioGRID) [PMID 32296183]; M1AP (IntAct/BioGRID) [PMID 32296183]; MDFI (IntAct/BioGRID/HPRD) [PMID 10688190, 16189514, 19447967, 27107012, 30886144, 32296183]; MGAT5B (BioGRID) [PMID 25416956]; MIIP (IntAct/BioGRID) [PMID 32296183].
OTX1 interacts with MTNR1B (IntAct/BioGRID) [PMID 26514267]; NBPF19 (BioGRID) [PMID 32296183]; NDUFAF6 (IntAct/BioGRID) [PMID 32296183]; NDUFV2 (IntAct) [PMID 32814053]; NECTIN3 (IntAct/BioGRID) [PMID 32296183]; NHLRC4 (IntAct/BioGRID) [PMID 32296183]; NOTCH2NLA (BioGRID) [PMID 32296183]; NOTCH2NLC (IntAct) [PMID 32296183]; NTM (IntAct) [PMID 32296183]; OIT3 (IntAct) [PMID 32296183]; OXER1 (IntAct/BioGRID) [PMID 32296183]; PCSK5 (IntAct/BioGRID) [PMID 32296183]; PLA2G10 (IntAct/BioGRID) [PMID 32296183]; PLEKHG4 (IntAct/BioGRID) [PMID 32296183]; PLSCR2 (IntAct/BioGRID) [PMID 32296183]; POU2AF1 (IntAct/BioGRID) [PMID 32296183]; PRICKLE4 (BioGRID) [PMID 32296183]; PRR13 (IntAct/BioGRID) [PMID 32296183]; PRR22 (BioGRID) [PMID 32296183]; RBPMS (IntAct/BioGRID/HPRD) [PMID 16189514, 25416956, 27107012]; RGS17 (IntAct/BioGRID) [PMID 25416956, 32296183]; RGS19 (IntAct/BioGRID) [PMID 32296183]; RGS20 (IntAct/BioGRID) [PMID 21516116, 25416956, 31515488, 32296183]; RNF144B (BioGRID) [PMID 32296183]; RNF4 (BioGRID) [PMID 29180619].
OTX1 interacts with RTN4R (IntAct/BioGRID) [PMID 32296183]; SLC15A2 (IntAct/BioGRID) [PMID 32296183]; SMARCC1 (IntAct/BioGRID) [PMID 25416956]; SPMIP9 (IntAct/BioGRID) [PMID 32296183]; SPRY1 (IntAct/BioGRID) [PMID 25416956, 31515488]; SPRY2 (IntAct/BioGRID) [PMID 21516116, 25416956]; SPRY4 (IntAct/BioGRID) [PMID 32296183]; SPRYD7 (IntAct/BioGRID) [PMID 32296183]; TARDBP (IntAct) [PMID 32814053]; TLE4 (HPRD) [PMID 15105370]; TNS2 (IntAct/BioGRID) [PMID 27107012, 32296183]; TRIM31 (BioGRID) [PMID 34650049]; TRIM42 (IntAct/BioGRID) [PMID 32296183]; TRIP6 (IntAct/BioGRID) [PMID 32296183]; TSPAN4 (IntAct/BioGRID) [PMID 32296183]; UBAP2 (IntAct/BioGRID) [PMID 32296183]; USP54 (IntAct/BioGRID) [PMID 32296183]; VWC2 (IntAct/BioGRID) [PMID 32296183]; VWC2L (IntAct/BioGRID) [PMID 27107012, 32296183]; WWOX (IntAct/BioGRID) [PMID 32296183]; YPEL3 (BioGRID) [PMID 32296183]; ZBTB42 (IntAct/BioGRID) [PMID 32296183]; ZNF330 (IntAct/BioGRID) [PMID 32296183]; ZNF34 (BioGRID) [PMID 32296183]; ZRANB1 (BioGRID) [PMID 35944360].